Organism: Dictyostelium discoideum
Source: Gene Ontology annotations
Aspect: molecular function
Evidence codes: IEA electronic annotation

Genes annotated directly (1):
- pah (phenylalanine 4-monooxygenase): enables, IEA

GO term: prephenate dehydratase activity
Catalysis of the reaction: prephenate = phenylpyruvate + H2O + CO2.
Identifier: GO:0004664
Parent terms: is a hydro-lyase activity
